Set: maintenance of DNA trinucleotide repeats (GO:0035753)
Species: Saccharomyces cerevisiae
Database: YeastEnrichr library GO Biological Process 2018
Set type: genes annotated to a Gene Ontology biological process

Genes (12):
- CDC9 (DNA ligase (ATP) CDC9)
- CTF18 (Ctf18p)
- CTF8 (Ctf8p)
- DCC1 (Dcc1p)
- MRE11 (MRX complex nuclease subunit)
- POL30 (proliferating cell nuclear antigen)
- RAD27 (multifunctional nuclease RAD27)
- RAD50 (MRX complex DNA-binding subunit)
- RTG2 (Rtg2p)
- SEM1 (proteasome regulatory particle lid subunit SEM1)
- XRS2 (Xrs2p)
- YEN1 (crossover junction endodeoxyribonuclease)
